# Childhood Oligodendroglioma

Organism: Homo sapiens
Source: Harmonizome dataset DisGeNET Gene-Disease Associations
Set type: disease
Association: gene-disease associations curated from genetic association studies
Measurement: genetic association by data aggregation from genome-wide association and other genetic association studies

Genes (147):
- ACLY (ATP citrate lyase)
- ACTB (actin beta)
- AFF2 (ALF transcription elongation factor 2)
- AKT1 (AKT serine/threonine kinase 1)
- APC (APC regulator of Wnt signaling pathway)
- ARHGAP24 (Rho GTPase activating protein 24)
- ARPP21 (cAMP regulated phosphoprotein 21)
- ATAD2B (ATPase family AAA domain containing 2B)
- ATN1 (atrophin 1)
- ATRX (ATRX chromatin remodeler)
- BCAN (brevican)
- BCL2 (BCL2 apoptosis regulator)
- BEX2 (brain expressed X-linked 2)
- BICRA (BRD4 interacting chromatin remodeling complex associated protein)
- BRAF (B-Raf proto-oncogene, serine/threonine kinase)
- BTG2 (BTG anti-proliferation factor 2)
- CA9 (carbonic anhydrase 9)
- CCNO (cyclin O)
- CD34 (CD34 molecule)
- CDKN2A (cyclin dependent kinase inhibitor 2A)
- CDKN2B (cyclin dependent kinase inhibitor 2B)
- CDKN2C (cyclin dependent kinase inhibitor 2C)
- CIC (capicua transcriptional repressor)
- CITED4 (Cbp/p300 interacting transactivator with ED-rich tail 4)
- CNTN2 (contactin 2)
- CREB1 (cAMP responsive element binding protein 1)
- CSE1L (chromosome segregation 1 like)
- CSPG4 (chondroitin sulfate proteoglycan 4)
- CTNNB1 (catenin beta 1)
- CUL3 (cullin 3)
- DAP (death associated protein)
- DAPK1 (death associated protein kinase 1)
- DCX (doublecortin)
- DERL1 (derlin 1)
- DES (desmin)
- DNASE1 (deoxyribonuclease 1)
- DSC3 (desmocollin 3)
- DTX1 (deltex E3 ubiquitin ligase 1)
- DUX4 (double homeobox 4)
- DYRK1A (dual specificity tyrosine phosphorylation regulated kinase 1A)
- EGFR (epidermal growth factor receptor)
- EMP3 (epithelial membrane protein 3 (MAM blood group))
- ENO2 (enolase 2)
- EZH2 (enhancer of zeste 2 polycomb repressive complex 2 subunit)
- FGF2 (fibroblast growth factor 2)
- FGFR1 (fibroblast growth factor receptor 1)
- FLT1 (fms related receptor tyrosine kinase 1)
- FUBP1 (far upstream element binding protein 1)
- FXN (frataxin)
- GDF15 (growth differentiation factor 15)
- GDNF (glial cell derived neurotrophic factor)
- GFAP (glial fibrillary acidic protein)
- GLS2 (glutaminase 2)
- GLUL (glutamate-ammonia ligase)
- GSTT1 (glutathione S-transferase theta 1)
- H3-3A (H3.3 histone A)
- H3-3B (H3.3 histone B)
- H3C1 (H3 clustered histone 1)
- H3C10 (H3 clustered histone 10)
- H3C11 (H3 clustered histone 11)
- H3C12 (H3 clustered histone 12)
- H3C2 (H3 clustered histone 2)
- H3C3 (H3 clustered histone 3)
- H3C4 (H3 clustered histone 4)
- H3C6 (H3 clustered histone 6)
- H3C7 (H3 clustered histone 7)
- H3C8 (H3 clustered histone 8)
- HES1 (hes family bHLH transcription factor 1)
- HEY1 (hes related family bHLH transcription factor with YRPW motif 1)
- HMGB1 (high mobility group box 1)
- HPSE (heparanase)
- HSPG2 (heparan sulfate proteoglycan 2)
- IDH1 (isocitrate dehydrogenase (NADP(+)) 1)
- IDH2 (isocitrate dehydrogenase (NADP(+)) 2)
- IGF2BP3 (insulin like growth factor 2 mRNA binding protein 3)
- IGFBP2 (insulin like growth factor binding protein 2)
- IL2 (interleukin 2)
- IL2RB (interleukin 2 receptor subunit beta)
- INA (internexin neuronal intermediate filament protein alpha)
- ITGA2B (integrin subunit alpha 2b)
- KIAA1549 (KIAA1549)
- LATS2 (large tumor suppressor kinase 2)
- LGALS1 (galectin 1)
- LHX3 (LIM homeobox 3)
- LRIG1 (leucine rich repeats and immunoglobulin like domains 1)
- LRIG2 (leucine rich repeats and immunoglobulin like domains 2)
- MAL2 (mal, T cell differentiation protein 2)
- MAP3K8 (mitogen-activated protein kinase kinase kinase 8)
- MBP (myelin basic protein)
- MET (MET proto-oncogene, receptor tyrosine kinase)
- MGMT (O-6-methylguanine-DNA methyltransferase)
- MIB1 (MIB E3 ubiquitin protein ligase 1)
- MKI67 (marker of proliferation Ki-67)
- MRPL28 (mitochondrial ribosomal protein L28)
- MSH6 (mutS homolog 6)
- MT-CO2 (mitochondrially encoded cytochrome c oxidase II)
- MTDH (metadherin)
- MXD4 (MAX dimerization protein 4)
- MYT1L (myelin transcription factor 1 like)
- NES (nestin)
- NOS1 (nitric oxide synthase 1)
- NOS2 (nitric oxide synthase 2)
- NOTCH2 (notch receptor 2)
- NT5C (5', 3'-nucleotidase, cytosolic)
- NXT1 (nuclear transport factor 2 like export factor 1)
- OLIG2 (oligodendrocyte transcription factor 2)
- PARVG (parvin gamma)
- PDGFRA (platelet derived growth factor receptor alpha)
- PIK3CA (phosphatidylinositol-4,5-bisphosphate 3-kinase catalytic subunit alpha)
- PIK3CB (phosphatidylinositol-4,5-bisphosphate 3-kinase catalytic subunit beta)
- PIK3CD (phosphatidylinositol-4,5-bisphosphate 3-kinase catalytic subunit delta)
- PIK3CG (phosphatidylinositol-4,5-bisphosphate 3-kinase catalytic subunit gamma)
- PLG (plasminogen)
- POT1 (protection of telomeres 1)
- POU3F1 (POU class 3 homeobox 1)
- PTAFR (platelet activating factor receptor)
- PTEN (phosphatase and tensin homolog)
- PTGS2 (prostaglandin-endoperoxide synthase 2)
- PTPN6 (protein tyrosine phosphatase non-receptor type 6)
- PTPRZ1 (protein tyrosine phosphatase receptor type Z1)
- RAC1 (Rac family small GTPase 1)
- REST (RE1 silencing transcription factor)
- RIMS2 (regulating synaptic membrane exocytosis 2)
- SLC1A1 (solute carrier family 1 member 1)
- SLC9A1 (solute carrier family 9 member A1)
- SMARCA2 (SWI/SNF related BAF chromatin remodeling complex subunit ATPase 2)
- SMARCA4 (SWI/SNF related BAF chromatin remodeling complex subunit ATPase 4)
- SNCB (synuclein beta)
- SOX17 (SRY-box transcription factor 17)
- STAR (steroidogenic acute regulatory protein)
- SUB1 (SUB1 regulator of transcription)
- SULT1E1 (sulfotransferase family 1E member 1)
- SULT2A1 (sulfotransferase family 2A member 1)
- SYP (synaptophysin)
- TBATA (thymus, brain and testes associated)
- TERT (telomerase reverse transcriptase)
- TNC (tenascin C)
- TNF (tumor necrosis factor)
- TP53 (tumor protein p53)
- TP73 (tumor protein p73)
- TSC22D1 (TSC22 domain family member 1)
- TSPAN33 (tetraspanin 33)
- TYK2 (tyrosine kinase 2)
- UGT8 (UDP glycosyltransferase 8)
- VEGFA (vascular endothelial growth factor A)
- VIM (vimentin)
- ZAP70 (zeta chain of T cell receptor associated protein kinase 70)

Link: https://www.disgenet.org/browser/0/1/0/C0280475
